response to UV-B
Arabidopsis thaliana, Gene Ontology annotations

Any process that results in a change in state or activity of a cell or an organism (in terms of movement, secretion, enzyme production, gene expression, etc.) as a result of a UV-B radiation stimulus. UV-B radiation (UV-B light) spans the wavelengths 280 to 315 nm.

Identifier: GO:0010224
Synonyms: response to medium wave ultraviolet light stimulus; response to medium wave ultraviolet radiation stimulus; response to UV-B light stimulus; response to UV-B radiation stimulus; response to UVB light stimulus; response to UVB radiation stimulus
Parent terms: is a response to UV
Child terms with annotated genes: cellular response to UV-B (7)
Aspect: biological process
Evidence codes: IBA biological aspect of ancestor; IDA direct assay; IEA electronic annotation; IEP expression pattern; IGI genetic interaction; IMP mutant phenotype

Genes annotated directly (67):
- ABC1 (ABC transporter 1): involved in, IEP PMID:16330762; IEP PMID:16829591
- ARI12 (RING/U-box superfamily protein): acts upstream of or within, IEP PMID:22188380
- ASHH1 (SET domain group 26): acts upstream of or within, IEP PMID:22170978
- AT1G35210 (uncharacterized protein): acts upstream of or within, IEP PMID:21790814
- AT1G51400 (Photosystem II 5 kD protein): acts upstream of or within, IEP PMID:12665302
- AT2G22880 (VQ motif-containing protein): acts upstream of or within, IEP PMID:21790814
- AT3G17800 (alanine-tRNA ligase, putative (DUF760)): acts upstream of or within, IEP PMID:12665302; IGI with BRI1, CPD PMID:15474373 | involved in, IEP PMID:16913867
- AT3G53600 (C2H2-type zinc finger family protein): involved in, IEP PMID:28586434
- AT4G34280 (transducin family protein / WD-40 repeat family protein): involved in, IEP PMID:25193399
- AT5G17780 (alpha/beta-Hydrolases superfamily protein): involved in, IEP PMID:16829591
- ATCSA-1 (Transducin/WD40 repeat-like superfamily protein): acts upstream of or within, IMP PMID:20128879 | involved in, IMP PMID:20128879
- BBX31 (B-box type zinc finger family protein): acts upstream of or within, IEP PMID:18266923
- CBP60G (Cam-binding protein 60-like G): involved in, IDA PMID:20921422
- CHC1 (SWIB/MDM2 domain superfamily protein): acts upstream of or within, IEP PMID:22170978
- COP1 (Transducin/WD40 repeat-like superfamily protein): acts upstream of or within, IMP PMID:16829591
- DDB2 (damaged DNA binding 2): acts upstream of or within, IEP PMID:20128879; IMP PMID:20128879
- DREB2A (DRE-binding protein 2A): acts upstream of or within, IGI with HY5 PMID:14739338; IEP PMID:18266923
- ELIP2 (Chlorophyll A-B binding family protein): acts upstream of or within, IEP PMID:18266923
- ERCC1 (nucleotide repair protein): acts upstream of or within, IMP PMID:9383080
- F3H (flavanone 3-hydroxylase): acts upstream of or within, IMP PMID:12271060
- FAH1: acts upstream of or within, IMP PMID:8539286
- FVE (Transducin family protein / WD-40 repeat family protein): acts upstream of or within, IEP PMID:22170978
- GLYI4 (Lactoylglutathione lyase / glyoxalase I family protein): involved in, IEP PMID:21213008
- HAM1: acts upstream of or within, IEP PMID:22170978 | involved in, IEA
- HAM2: acts upstream of or within, IEP PMID:22170978 | involved in, IEA
- HKL3 (hexokinase-like 3): acts upstream of or within, IEP PMID:17234224
- HY5 (Basic-leucine zipper (bZIP) transcription factor family protein): acts upstream of or within, IMP PMID:16829591; IEP PMID:18266923
- HYH (HY5-homolog): acts upstream of or within, IEP PMID:18266923
- JAR1 (Auxin-responsive GH3 family protein): involved in, IMP PMID:16639567
- MKP1 (mitogen-activated protein kinase phosphatase 1): acts upstream of or within, IMP PMID:21790814
- MPK3 (mitogen-activated protein kinase 3): acts upstream of or within, IMP PMID:21790814
- MPK6 (MAP kinase 6): acts upstream of or within, IMP PMID:21790814
- MYB11 (myb domain protein 11): involved in, IMP PMID:19895401
- MYB111 (myb domain protein 111): involved in, IEP PMID:19895401; IMP PMID:19895401
- MYB12 (myb domain protein 12): involved in, IEP PMID:19895401; IMP PMID:19895401
- MYB4 (myb domain protein 4): acts upstream of or within, IEP PMID:11080161; IMP PMID:11080161
- NAC13 (NAC domain protein 13): acts upstream of or within, IEP PMID:18266923
- PAL1 (PHE ammonia lyase 1): acts upstream of or within, IMP PMID:20566705
- PAP1: acts upstream of or within, IEP PMID:11278556
- POLH (Y-family DNA polymerase H): acts upstream of or within, IMP PMID:18494853
- Pol{lambda} (DNA polymerase lambda (POLL)): acts upstream of or within, IEP PMID:21227935
- PR5 (pathogenesis-related protein 5): acts upstream of or within, IGI with BRI1, CPD PMID:15474373
- REV1 (DNA-directed DNA polymerase): acts upstream of or within, IMP PMID:15908599
- REV3 (recovery protein 3): acts upstream of or within, IMP PMID:12953110
- REV7 (DNA-binding HORMA family protein): acts upstream of or within, IMP PMID:15908599
- RHL41 (C2H2-type zinc finger family protein): acts upstream of or within, IEP PMID:18266923
- RPA70B (RPA70-kDa subunit B): acts upstream of or within, IMP PMID:15978034
- RPL10B (Ribosomal protein L16p/L10e family protein): acts upstream of or within, IEP PMID:20516338 | involved in, IEA
- RSR4 (Aldolase-type TIM barrel family protein): acts upstream of or within, IGI with BRI1, CPD PMID:15474373
- RUP1 (Transducin/WD40 repeat-like superfamily protein): acts upstream of or within, IGI with HY5 PMID:14739338; IEP PMID:18266923 | involved in, IGI PMID:21041653; IBA; IEA
- RUP2 (Transducin/WD40 repeat-like superfamily protein): acts upstream of or within, IGI with RUP1 PMID:21041653 | involved in, IBA; IEA
- RUS1 (root UVB sensitive-like protein (Protein of unknown function, DUF647)): acts upstream of or within, IMP PMID:19075229 | involved in, IBA
- RUS2 (root UVB sensitive protein (Protein of unknown function, DUF647)): acts upstream of or within, IMP PMID:19515790 | involved in, IBA
- SAC52 (Ribosomal protein L16p/L10e family protein): involved in, IEA
- SAG12 (senescence-associated gene 12): involved in, IEP PMID:11432956
- SAG24 (senescence associated gene 24): acts upstream of or within, IEP PMID:20516338 | involved in, IEA
- SARD1 (Calmodulin binding protein-like protein): involved in, IDA PMID:20921422
- SUV2 (protein dimerization): involved in, IMP PMID:19619159
- TT4 (Chalcone and stilbene synthase family protein): acts upstream of or within, IMP PMID:12271060
- TT5 (Chalcone-flavanone isomerase family protein): acts upstream of or within, IMP PMID:12271060
- UBQ3 (polyubiquitin 3): acts upstream of or within, IEP PMID:12665302
- UGT73C1 (UDP-glucosyl transferase 73C1): acts upstream of or within, IEP PMID:18266923
- UGT84A1 (UDP-Glycosyltransferase superfamily protein): acts upstream of or within, IGI with HY5 PMID:14739338; IEP PMID:18266923
- ULI3 (Cysteine/Histidine-rich C1 domain family protein): acts upstream of or within, IMP PMID:12581316
- UVI4 (uv-b-insensitive 4): acts upstream of or within, IMP PMID:16623893
- UVR8 (Regulator of chromosome condensation (RCC1) family protein): acts upstream of or within, IEP PMID:17720867
- XPB2 (homolog of Xeroderma pigmentosum complementation group B 2): acts upstream of or within, IEP PMID:15656976

Further genes annotated to more specific terms (5):
AT2G22960, AT2G42690, CSD1, CSD2, CSD3
